# JUND (JunD proto-oncogene, AP-1 transcription factor subunit)

Organism: Homo sapiens
Source: ChEA3 tissue library, endocrine glands
Content: genes co-expressed with the factor in samples of this tissue

Co-expressed genes (300):
CIMAP1C, EGR2, SRF, FOXJ1, EGR3, AGR3, FOSB, NR4A1, CCN2, CFAP126, ATF3, ZFP36, PLAAT2, BCAM, ST6GALNAC2, CLDN3, EGR1, ZBED2, TRIB1, HSPA1A, SMR3A, TEKT1, GBP1, BMP2, IER2,
CSRNP1, CCL8, RING1, RAB11B, UBC, KLF6, JUNB, PLEKHO2, TPD52, LTBP4, CPXM1, CLIC3, C6orf118, VSIG2, PHF1, CAPSL, GPRC5A, CD81, BTG2, LBH, ABHD12, SF1, EPCAM, PPARD, TPPP3,
TPPP, WFDC2, CLDN4, SOCS3, LTBP3, COL23A1, MMP15, RTN3, ECRG4, FOXA2, CPE, PPP1R14C, CRIP2, AC072052.7, CDC50B, TAPBPL, CNKSR1, BMP7, RRAD, RPL39P40, GNL1, METRNL, UBALD1, ANXA9, CCN1,
FOLR1, ZFP36L2, ENTREP1, ERRFI1, PRSS16, DNAJB2, ZSCAN18, SOX9, PRSS8, ALKAL1, RALY, DYNC2I2, CCL21, EMP1, ZBTB42, RAB25, VEGFC, SOD3, RXRB, PRAG1, RUSF1, MBD6, MEPCE, MYADM, FOXP4,
SEMA4A, HNRNPA0, IGHV3OR16-12, HIRA, KLF5, C1orf210, MLLT1, SLC38A10, SPINT2, ID4, AIF1L, SKI, CRIP1, CLDN7, DDAH2, PPDPF, TMEM125, SDC2, ITM2B, CAMSAP3, XXCOS-LUCA11.5, CRABP1, TPT1, ISLR, KLF2,
JUP, RNASET2, RP11-848P1.7, TOB2, SIGIRR, RP4-798A17.5, TDRP, EPHB6, CD24, FHIP1B, SCX, LRRC75B, LSR, CSRP1, KCNA1, F11R, ESAM, ARVCF, PBX2, CCNI, LY75, EPS8L1, EMC10, ZBTB4, MEF2D,
MFSD6L, APH1A, HNRNPUL2, RORC, RBPMS, IFT140, SELE, TRIM26, ZBTB22, KRT18, LGR6, APMAP, SACK1H, ARC, GGTLC1, GGT7, TMEM9B, TOM1L2, PATZ1, DUSP14, ODAD4, ARL14, DYNLRB2, C16orf96, TLE5,
SSH3, SLC22A17, CHPF, EFEMP2, AGPAT1, CNN2, PGAP3, TEKT2, PBXIP1, DUOXA1, AP1M2, RTN4RL2, CIMAP3, CRYAB, CDH16, PNMA6A, MUC15, CERS4, PHC1, RP11-478C6.6, SLC25A42, CDR2, NHERF2, TMEM129, TRAF4,
IRF6, CRY2, IGSF8, TMC4, IGHV1-68, FMOD, C16orf89, LGI3, ZMIZ2, SMOC2, CTD-3116E22.6, ITPKC, PRKCSH, LHPP, MED29, MACROD1, GOLGA8J, DTX3, CDS1, SIX5, RAMP2, FBRS, FAAH, MARCKSL1, C1QTNF5,
USP20, EMD, LHFPL1, EPB41L4B, CSGALNACT1, ABHD14B, NKX2-1, LLNLF-173C4.2, TXNDC11, KDM6B, TCEAL2, REEP5, CAPN1, NFKBIL1, NUAK2, FBXL16, POU2AF3, TNFSF13, GSDMD, LINGO4, GPR27, KRTDAP, MIDN, TPMT, SH2B1,
MAP3K11, NR4A2, RP13-766D20.1, SLC25A23, TG, SLC66A2, FOS, ADGRL1, NAP1L2, ZNF428, RHPN1, SAT1, DSTN, CBX7, SPRYD3, CNNM4, TLE2, SLC16A11, SERPING1, USF2, IGFALS, UBXN10, CCHCR1, PYGO2, MMP28,
RP11-1348G14.6, SLCO2A1, FUCA1, DNALI1, CLDN23, AC255361.1, PPM1M, RETREG2, KRT8, ZNF750, C11orf52, OLFML2A, WDR86, PCP4, WDR6, ABCA2, MYLIP, PDIA3, B3GNT9, CHST1, ENDOU, TNK1, MKNK2, CFAP276, DGCR2
